SNAI3 (snail family transcriptional repressor 3)
Homo sapiens, ChEA3 tissue library, brain

Content: genes co-expressed with the factor in samples of this tissue

Co-expressed genes (300):
UBE2V1P3, ALG1L3P, RP5-933K21.2, FAM229A, CELA2B, CTD-2033A16.2, PCDH1, CSRP3, CCT4P1, CHRM1, MAP1A, UNC13A, SNPH, RIMS4, EXTL1, RIMS3, ELFN2, ABCA3, KIF1A, CALM3, CEP170B, CAMK2A, SPTBN2, ADORA1, RP11-290P14.2,
RP11-416N13.1, PPP1R9B, RP11-521C20.1, LARP1BP1, ATXN7L3, PPFIA3, STUM, DLGAP3, MTCO3P41, KCNH1, RP11-374M1.7, PNPLA6, KB-67B5.12, RAB11FIP4, PINK1, SHISAL1, BSN, CACNA1I, BRINP2, PHF24, PITPNM3, FBXO41, SEPTIN5, GABARAPL1, PDE2A,
JPH3, PPP2R2B, LOC100421166, KIAA1549L, ADGRB2, PPP1R16B, BCL2L2, DDN, PI4KA, DIRAS1, NEURL4, NGEF, GPR179, SVOP, RAB6B, PNMA8B, ABR, TSPOAP1, OR2U1P, NCS1, SLC6A17, CALM1, SIGLEC7, DOCK3, EHD3,
DGKZ, SYT7, MPRIP, HSPA12A, CLSTN1, DCTN1, GIT1, PRKCB, TLN2, MEMO1P1, ICAM5, ATP2A2, SYNPO, RAP1GAP2, ASTN1, CACNB1, DLG4, ASIC2, PCDHGC5, EVI5L, MYMK, ATCAY, THEM5, HPCAL4, ATP6V0A1,
KCNQ2, MAP3K10, VIPR1, ARHGEF4, ITPKA, GPR61, NBL1, SYT13, TAOK2, ELK1, KCNAB2, RP11-205A8.3, CCKBR, CBLN2, FKBP8, HHIPL1, MGAT5B, LHFPL4, SBF1, SPTBN1, GRIN2A, RUNDC3A, CACNG3, NPTXR, KNDC1,
KIAA0513, SV2B, TTBK1, TMEM132D, C1orf115, CIDEA, KCNC2, SV2A, C11orf87, DLGAP1, SHISA7, KCNB1, LMTK3, KCNJ9, GRM5, KCNH3, MAPK8IP1, IQSEC1, PTPN5, GNA15, ATRN, RAP1GAP, DYNC1H1, KCNIP3, PITPNM2,
GRK2, ATP9A, KCNA2, HLF, BRSK1, NEURL1, SHISA4, KIF5C, LRTM2, KCNS2, MYO5A, MOAP1, EPB41L1, RP11-597A11.4, ARF3, DNAJC5, JAKMIP1, PPP2R2C, B3GAT1, AIFM3, HDAC5, SPTAN1, JADE2, MEGF8, SCN3B,
CRACDL, MAPT, PSD, RAPGEFL1, SGSM2, ATP2B2, KCNMA1, ANKRD24, CCDC85A, ARNT2, FRAT1, AGAP1, SCN8A, GALNT17, PEX5L, PTPRN, ADGRL1, CHN1, ADCY1, KCNJ4, CAMKK1, PIP4K2B, ALDH5A1, PPP3R1, PRKCE,
THY1, TMEM151A, FRMPD4, JPH4, NR3C2, CABP1, TESPA1, HS6ST3, ASPNAT, RTN4RL1, PALM, C1orf216, LYNX1, TMOD2, TMEM179, SYP, STX1A, GLS, ADCY5, ITM2C, KLC2, PTPRT, KIF5A, UNC5A, SORL1,
CHRM4, NCDN, SHANK1, MAPK8IP3, YWHAH, ZNF365, SCN2B, FAIM2, APBB1, KCNQ5, HPCA, FAM131B, ARRB1, RP11-730A19.9, PDZD4, IGSF8, RUSC2, LRFN2, AK5, SPRYD3, RAB3A, AJAP1, EEF1A2, DNAJC6, GPR162,
SPTBN4, SLC25A23, CACNA1C, CADM3, KBTBD11, CLIP2, PACSIN1, NAPB, GAS7, MEF2D, WDR24, HCN2, SYT16, LMTK2, NALCN, LONRF2, CLSTN3, CTNNA2, PDE1B, SYN2, HIVEP2, SULT4A1, HK1, SIRPA, ADH5P3,
OGDHL, APBA2, SRCIN1, RFPL1, RXFP1, ADAP1, RASGEF1A, ZBTB47, KCNN1, PIK3IP1, SCAMP5, ATG2A, MAPK8IP2, TOM1L2, CBX6, DCLK1, KCNF1, KIF3C, TNR, RGS4, BRINP1, VSNL1, CA7, PDZD2, MINK1
